Gene list: Upper Layer 2 Cell Primary Visual Cortex Mouse
Species: Mus musculus
Database: Enrichr library CellMarker 2024
Set type: marker genes of a cell type
Resource: http://bio-bigdata.hrbmu.edu.cn/CellMarker/

Genes (9):
- Cdh13 (cadherin 13)
- Ccbe1 (collagen and calcium binding EGF domains 1)
- Kcnh5 (potassium voltage-gated channel, subfamily H (eag-related), member 5)
- Chrm2 (cholinergic receptor, muscarinic 2, cardiac)
- Trpc6 (transient receptor potential cation channel, subfamily C, member 6)
- Cntn5 (contactin 5)
- Grm1 (glutamate receptor, metabotropic 1)
- Cux2 (cut-like homeobox 2)
- Mdga1 (MAM domain containing glycosylphosphatidylinositol anchor 1)
